# PHF8 (PHF8)

Organism: Homo sapiens
Source: Harmonizome dataset NURSA Protein Complexes
Set type: protein complex
Association: protein-protein complex associations by identification of protein in complex recovered using IP-MS
Measurement: protein complex by immuno-precipitation followed by mass spectrometry

Genes (180):
MYH9, FUBP1, QKI, EBNA1BP2, DDX21, SYDE1, NMNAT1, RPL4, RUVBL1, PTPN13, HSPB1, RPLP0, RPS2, ACTB, DNAH11, CDC5L, DDB1, RBM25, ARHGAP10, RNF38, TRIP13, TOP2A, ACTL6A, CCT4, RACGAP1,
RPS4X, WIZ, RCN1, NOLC1, IQCF2, PGAM5, RFC2, MAD1L1, NFYA, FNBP4, RANGAP1, MKI67, TCOF1, POLDIP3, CSE1L, TLN1, EIF4A1, PRAMEF25, CEP85L, HAS1, SLX9, FLNA, NUCLEOLIN, PRRC2C, XRCC6,
MATR3, GTF3C1, RPL10A, TOP2B, EXOSC4, MUC16, PCNX3, CMYA5, PCMT1, PAK6, H2BC13, RAVER1, HSPA8, FHL3, HSPA5, TUBB4B, CCT3, RPL13, API5, ACTBL2, CTNND1, KLC2, EEF1A1, RIPOR3, DDX5,
RPL7, GTF2I, MTA2, ASAP2, SYMPK, CLINT1, ENPP2, CTTNBP2NL, PASK, RBBP4, SMARCE1, EIF4A3, TUBB, SRRM2, RBM10, ZFP91, HNRNPU, PARP1, RPL14, SYNE2, SCUBE3, PCBP2, DOCK2, LMNA, HSPA1A,
SMARCC2, NAT10, RPL19, TARDBP, CBX8, COG1, DDX17, RUVBL2, RBM15, PIAS2, DNAI1, KLHL26, KIF23, RPS8, TRA2A, HSP90AA1, MDC1, LOC100289290, BLM, PHF8, ZBTB41, DCD, RYR3, CNOT1, PRPF19,
GCN1, U2AF1, SMARCA5, CRBN, TRIM21, PDXDC1, RFC5, RBM17, RSPH3, HSP90AB1, PLCB2, SNRNP200, HNRNPM, TUBA1C, SMARCA4, PCBP1, GTF2IRD1, ARHGAP1, DDX3Y, UBAP2L, RPL7A, DDX39A, MTREX, PTBP1, POLR1E,
HNRNPK, VPS13C, EXOSC2, PHGDH, RFC4, BRIX1, POLR2E, HNRNPH1, ARFGAP2, VCAN, RPS3, HSPA1L, CCAR2, NPM1, NUMA1, RPL8, ALYREF, EXOSC10, NOP2, HLTF, CCT2, KDM1A, DSP, CDC42EP4, NDRG1,
CLCF1, RBM39, PBRM1, UBC, RPS3A
